Organism: Canis lupus familiaris
Source: Gene Ontology annotations
Aspect: molecular function
Evidence codes: IEA electronic annotation

Genes annotated directly: enables, IEA (7):
HBA, HBB, HBM, HBQ1, LOC100855634, LOC485255, LOC609402

GO term: haptoglobin binding
Binding to a haptoglobin, any alpha2 globulin of blood plasma that can combine with free oxyhemoglobin to form a stable complex.
Identifier: GO:0031720
Parent terms: is a protein binding
